GO term: conidium formation
Species: Aspergillus nidulans FGSC A4
Database: Gene Ontology annotations
Description: The process of producing non-motile spores, called conidia, via mitotic asexual reproduction in higher fungi. Conidia are haploid cells genetically identical to their haploid parent. They are produced by conversion of hyphal elements, or are borne on sporogenous cells on or within specialized structures termed conidiophores, and participate in dispersal of the fungus.
Identifier: GO:0048315
Synonyms: conidia formation
Parent terms: is a asexual sporulation; is a anatomical structure formation involved in morphogenesis
Aspect: biological process
Evidence codes: IBA biological aspect of ancestor; IGI genetic interaction; IMP mutant phenotype

Genes annotated directly (47):
- abaA (transcription factor AbaA): acts upstream of or within, IMP PMID:2823119
- ANIA_06037 (glucose-6-phosphate isomerase): acts upstream of or within, IMP PMID:16798030
- ANIA_08129 (protein sfgA): acts upstream of or within, IMP PMID:16387865
- ANIA_08261 (cyclin-dependent serine/threonine-protein kinase phoA): acts upstream of or within, IMP PMID:9670015
- ANIA_08751 (serine/threonine-protein kinase sidB): involved in, IMP PMID:16624915
- ANIA_08842 (protein mid1): acts upstream of or within, IMP PMID:23071589
- ANIA_10635 (chromatin-binding protein CTF4): acts upstream of or within, IMP PMID:7489714
- apsA (protein apsA): acts upstream of or within, IMP PMID:7860626
- brlA (C2H2 type transcription factor BrlA): acts upstream of or within, IMP PMID:2823119; IMP PMID:3293800; IMP PMID:8508770
- cbf5 (pseudouridine synthase swoC): acts upstream of or within, IMP PMID:14573468
- cch1 (calcium channel protein CCH1): acts upstream of or within, IMP PMID:23071589
- chsA (chitin synthase class I): involved in, IGI with UniProtKB:P30583 PMID:15947204
- chsB (chitin synthase class II): acts upstream of or within, IMP PMID:19411617; IMP PMID:8953267
- chsC: acts upstream of or within, IGI with AspGD:ASPL0000065260 PMID:10731706 | involved in, IGI with UniProtKB:P30584 PMID:15947204
- chsD (chitin synthase D): acts upstream of or within, IGI with AspGD:ASPL0000065260 PMID:8709948
- csmA: acts upstream of or within, IMP PMID:10368147; IMP PMID:8810520
- csmB (protein csmB): acts upstream of or within, IMP PMID:16468983
- cyaA: acts upstream of or within, IMP PMID:12046590
- dop1: acts upstream of or within, IMP PMID:10931277
- esdC (GTP-binding protein EsdC): involved in, IBA | acts upstream of or within, IMP PMID:17977758
- fadA: acts upstream of or within, IMP PMID:8895563
- flbA (developmental regulator FlbA): acts upstream of or within, IMP PMID:7830576
- flbB (protein flbB): acts upstream of or within, IMP PMID:17993569; IMP PMID:21423749
- flbC (protein flbC): acts upstream of or within, IMP PMID:20624219
- flbD (protein flbD): acts upstream of or within, IMP PMID:7883170
- flbE (protein flbE): acts upstream of or within, IMP PMID:19007409
- fluG (extracellular developmental signal biosynthesis protein FluG): acts upstream of or within, IMP PMID:7926755
- ganB: acts upstream of or within, IMP PMID:15280244
- gpgA (protein gpgA): acts upstream of or within, IMP PMID:15944346
- hymA (Mo25 family protein hymA): acts upstream of or within, IMP PMID:8969518; IMP PMID:9928930
- ivoA (uncharacterized protein): acts upstream of or within, IMP PMID:5366214
- lreA (GATA transcription factor LreA): acts upstream of or within, IMP PMID:18291652
- medA (transcriptional regulator medA): acts upstream of or within, IMP PMID:5366214; IMP PMID:8056325
- nudF (dynein regulator nudF): acts upstream of or within, IMP PMID:7612965
- phoB (protein pho80): acts upstream of or within, IMP PMID:15247298
- rasA (Ras family GTPase rasA): acts upstream of or within, IMP PMID:8035812
- rgsA (protein rgsA): acts upstream of or within, IMP PMID:15228532
- sfaD (G protein subunit beta): acts upstream of or within, IMP PMID:10523303
- srrA: acts upstream of or within, IMP PMID:17630329
- sskA (protein sskA): acts upstream of or within, IMP PMID:17630329
- stuA (regulator stuA): acts upstream of or within, IMP PMID:5366214
- tcsA: acts upstream of or within, IMP PMID:10905426
- tmpA (integral membrane protein TmpA): involved in, IBA | acts upstream of or within, IMP PMID:16420356
- velB (protein velB): acts upstream of or within, IMP PMID:18556559
- vosA (protein vosA): acts upstream of or within, IMP PMID:17912349; IMP PMID:25960370
- wetA (developmental regulatory protein WetA): involved in, IMP PMID:20966095 | acts upstream of or within, IMP PMID:2180753; IMP PMID:2823119; IMP PMID:5366214
- yA (laccase yA): acts upstream of or within, IMP PMID:4624671
